Disease: dilated cardiomyopathy 2A
Species: Danio rerio
Database: Alliance of Genome Resources disease annotations
Description: A dilated cardiomyopathy that has material basis in mutation in the TNNI3 gene on chromosome 19q13.
Identifier: DOID:0110460
Synonyms: CARDIOMYOPATHY, CONGESTIVE, AUTOSOMAL RECESSIVE; CMD2A
Parent terms: is a autosomal recessive disease; is a dilated cardiomyopathy
Evidence codes: IEA electronic annotation

Associated genes (6):
- tnni2a.3 (troponin I type 2a (skeletal, fast), tandem duplicate 3): implicated via orthology, IEA based on TNNI3 (Hsa)
- tnni2a.4 (troponin I type 2a (skeletal, fast), tandem duplicate 4): implicated via orthology, IEA based on TNNI3 (Hsa)
- tnni2a.2 (troponin I type 2a (skeletal, fast), tandem duplicate 2): implicated via orthology, IEA based on TNNI3 (Hsa)
- tnni2a.1 (troponin I type 2a (skeletal, fast), tandem duplicate 1): implicated via orthology, IEA based on TNNI3 (Hsa)
- tnni2b.1 (troponin I type 2b (skeletal, fast), tandem duplicate 1): implicated via orthology, IEA based on TNNI3 (Hsa)
- tnni2b.2 (troponin I type 2b (skeletal, fast), tandem duplicate 2): implicated via orthology, IEA based on TNNI3 (Hsa)
